Kinase: MAP3K20 (mitogen-activated protein kinase kinase kinase 20)
Organism: Homo sapiens
Source: KEA3, HIPPIE library
Content: binding partners from HIPPIE

Interacting proteins (47):
- CCDC69 (coiled-coil domain containing 69)
- CDC42 (cell division cycle 42)
- CRMP1 (collapsin response mediator protein 1)
- DDAH2 (DDAH family member 2, ADMA-independent)
- ELAVL1 (ELAV like RNA binding protein 1)
- EMC2 (ER membrane protein complex subunit 2)
- ESR2 (estrogen receptor 2)
- EZH2 (enhancer of zeste 2 polycomb repressive complex 2 subunit)
- IGHM (immunoglobulin heavy constant mu)
- ITSN1 (intersectin 1)
- MAP2K4 (mitogen-activated protein kinase kinase 4)
- MAP2K6 (mitogen-activated protein kinase kinase 6)
- MAP2K7 (mitogen-activated protein kinase kinase 7)
- MAP3K20 (mitogen-activated protein kinase kinase kinase 20)
- MCM7 (minichromosome maintenance complex component 7)
- MIDN (midnolin)
- MKI67 (marker of proliferation Ki-67)
- MPP1 (MAGUK p55 scaffold protein 1)
- MYC (MYC proto-oncogene, bHLH transcription factor)
- NEDD4L (NEDD4 like E3 ubiquitin protein ligase)
- PARD6A (par-6 family cell polarity regulator alpha)
- PKN1 (protein kinase N1)
- RAB5A (RAB5A, member RAS oncogene family)
- RBX1 (ring-box 1)
- RNF19A (ring finger protein 19A, RBR E3 ubiquitin protein ligase)
- RPL10 (ribosomal protein L10)
- SFN (stratifin)
- SMARCB1 (SWI/SNF related BAF chromatin remodeling complex subunit B1)
- SRPK2 (SRSF protein kinase 2)
- TGFBR1 (transforming growth factor beta receptor 1)
- UNC119 (unc-119 lipid binding chaperone)
- VPS33B (VPS33B late endosome and lysosome associated)
- XPO1 (exportin 1)
- XRCC1 (X-ray repair cross complementing 1)
- YWHAB (tyrosine 3-monooxygenase/tryptophan 5-monooxygenase activation protein beta)
- YWHAG (tyrosine 3-monooxygenase/tryptophan 5-monooxygenase activation protein gamma)
- YWHAZ (tyrosine 3-monooxygenase/tryptophan 5-monooxygenase activation protein zeta)
- ZFP2 (ZFP2 zinc finger protein)
- ZNF227 (zinc finger protein 227)
- ZNF33A (zinc finger protein 33A)
- ZNF544 (zinc finger protein 544)
- ZNF567 (zinc finger protein 567)
- ZNF593 (zinc finger protein 593)
- ZNF71 (zinc finger protein 71)
- ZNF746 (zinc finger protein 746)
- ZNF775 (zinc finger protein 775)
- ZWINT (ZW10 interacting kinetochore protein)
